# USP32

Organism: Homo sapiens
Source: Enrichr library BioPlex 2017
Set type: proteins that physically interact with the named protein or belong to its complex
Resource: http://bioplex.hms.harvard.edu/

Genes (10):
- ALDH3B1 (aldehyde dehydrogenase 3 family member B1)
- CD83 (CD83 molecule)
- ENTPD7 (ectonucleoside triphosphate diphosphohydrolase 7)
- FDFT1 (farnesyl-diphosphate farnesyltransferase 1)
- HSPA12A (heat shock protein family A (Hsp70) member 12A)
- LOC100510589
- MANSC1 (MANSC domain containing 1)
- NME4 (NME/NM23 nucleoside diphosphate kinase 4)
- RAB6B (RAB6B, member RAS oncogene family)
- TPCN2 (two pore segment channel 2)
